Organism: Gallus gallus
Source: Gene Ontology annotations
Aspect: biological process
Evidence codes: IEA electronic annotation

Genes annotated directly: involved in, IEA (17):
PARP1, MMS22L, MCM9, ERCC6, LEMD2, INTS6, PLK1, ZMYND8, BRD3, BRD2, MCM8, RAD21, ESR1, TNRC18, CHMP7, APLF, UHRF1

Further genes annotated to more specific terms (3):
- TASOR (transcription activation suppressor)
- PPHLN1 (periphilin 1)
- CBX5 (chromobox 5)

GO term: protein localization to chromatin
Any process in which a protein is transported to, or maintained at, a part of a chromosome that is organized into chromatin.
Identifier: GO:0071168
Synonyms: protein localisation to chromatin
Parent terms: is a protein localization to chromosome
Child terms with annotated genes: protein localization to heterochromatin (3)
